Relations of Homo sapiens CHST14 in curated interaction databases, through Pathway Commons

CHST14 interacts with BRICD5 (BioGRID) [PMID 33961781]; BTNL2 (BioGRID) [PMID 33961781]; C1QB (BioGRID) [PMID 33961781]; C1orf54 (BioGRID) [PMID 33961781]; CANX (IntAct/BioGRID) [PMID 28514442, 33961781, 35271311]; CBLN4 (BioGRID) [PMID 33961781]; CFTR (IntAct) [PMID 35156780]; CLEC12B (BioGRID) [PMID 33961781]; CLEC2B (BioGRID) [PMID 33961781]; CRIPTO (BioGRID) [PMID 33961781]; CRP (BioGRID) [PMID 33961781]; DHH (BioGRID) [PMID 33961781]; DNAJB9 (BioGRID) [PMID 33961781]; DNASE1L1 (BioGRID) [PMID 33961781]; DPEP2 (BioGRID) [PMID 33961781]; ECEL1 (BioGRID) [PMID 33961781]; FIBIN (BioGRID) [PMID 33961781]; FUT11 (IntAct/BioGRID) [PMID 28514442, 33961781]; GAA (BioGRID) [PMID 33961781]; GGH (BioGRID) [PMID 33961781]; GOLGA5 (IntAct/BioGRID) [PMID 28514442, 33961781]; HLA-C (BioGRID) [PMID 33961781]; HLA-DQA1 (BioGRID) [PMID 33961781]; HLA-G (BioGRID) [PMID 33961781]; ITM2C (BioGRID) [PMID 33961781].
CHST14 interacts with KLK3 (BioGRID) [PMID 33961781]; KLRD1 (BioGRID) [PMID 33961781]; LDLRAD1 (BioGRID) [PMID 33961781]; LMBR1L (BioGRID) [PMID 31073040]; LY6H (BioGRID) [PMID 33961781]; LY86 (BioGRID) [PMID 33961781]; MAP4K2 (BioGRID) [PMID 32640226]; MFAP4 (BioGRID) [PMID 33961781]; NCR3 (BioGRID) [PMID 33961781]; NRSN1 (BioGRID) [PMID 33961781]; PDGFRA (BioGRID) [PMID 33961781]; POMK (IntAct/BioGRID) [PMID 32707033]; PON2 (BioGRID) [PMID 33961781]; POTEE (IntAct/BioGRID) [PMID 28514442, 33961781]; PRG2 (BioGRID) [PMID 33961781]; PRKN (BioGRID) [PMID 35256949]; PRNP (BioGRID) [PMID 36543142]; PTCH1 (IntAct/BioGRID) [PMID 26186194, 28514442, 33961781]; SDF2L1 (BioGRID) [PMID 33961781]; TAFAZZIN (BioGRID) [PMID 33961781]; TGOLN2 (BioGRID) [PMID 35696571]; TMEM106A (BioGRID) [PMID 33961781]; TMPRSS5 (BioGRID) [PMID 33961781]; TRIM67 (BioGRID) [PMID 36215168]; TSPAN18 (BioGRID) [PMID 33961781].